Organism: Homo sapiens
Source: Harmonizome dataset Pathway Commons Protein-Protein Interactions
Set type: interacting protein
Association: protein-protein associations from low-throughput or high-throughput protein-protein interaction data
Measurement: association by data aggregation

Genes (44):
- CTBP1 (C-terminal binding protein 1)
- CTBP2 (C-terminal binding protein 2)
- CTNNB1 (catenin beta 1)
- DAZAP2 (DAZ associated protein 2)
- H2AB1 (H2A.B variant histone 1)
- H2AC14 (H2A clustered histone 14)
- H2AC19 (H2A clustered histone 19)
- H2AC20 (H2A clustered histone 20)
- H2AC4 (H2A clustered histone 4)
- H2AC6 (H2A clustered histone 6)
- H2AC7 (H2A clustered histone 7)
- H2AX (H2A.X variant histone)
- H2AZ1 (H2A.Z variant histone 1)
- H2BC1 (H2B clustered histone 1)
- H2BC11 (H2B clustered histone 11)
- H2BC12 (H2B clustered histone 12)
- H2BC12L (H2B clustered histone 12 like)
- H2BC13 (H2B clustered histone 13)
- H2BC14 (H2B clustered histone 14)
- H2BC15 (H2B clustered histone 15)
- H2BC17 (H2B clustered histone 17)
- H2BC21 (H2B clustered histone 21)
- H2BC26 (H2B clustered histone 26)
- H2BC3 (H2B clustered histone 3)
- H2BC5 (H2B clustered histone 5)
- H2BC7 (H2B clustered histone 7)
- H2BC9 (H2B clustered histone 9)
- H3-3A (H3.3 histone A)
- H3-4 (H3.4 histone, cluster member)
- H3C15 (H3 clustered histone 15)
- H3C2 (H3 clustered histone 2)
- H4C6 (H4 clustered histone 6)
- HDAC1 (histone deacetylase 1)
- HDAC2 (histone deacetylase 2)
- HDAC3 (histone deacetylase 3)
- HDAC8 (histone deacetylase 8)
- NLK (nemo like kinase)
- TLE1 (TLE family member 1, transcriptional corepressor)
- TLE2 (TLE family member 2, transcriptional corepressor)
- TLE3 (TLE family member 3, transcriptional corepressor)
- TLE4 (TLE family member 4, transcriptional corepressor)
- TLE5 (TLE family member 5, transcriptional modulator)
- TLE6 (TLE family member 6, subcortical maternal complex member)
- UBC (ubiquitin C)

Gene set: TCF7L1
transcription factor 7-like 1 (T-cell specific, HMG-box). This gene encodes a member of the T cell factor/lymphoid enhancer factor family of transcription factors. These transcription factors are activated by beta catenin, mediate the Wnt signaling pathway and are antagonized by the transforming growth factor beta signaling pathway. The encoded protein contains a high mobility group-box DNA binding domain and participates in the regulation of cell cycle genes and cellular senescence. [provided by RefSeq, Nov 2010] (NCBI Entrez Gene Database, 83439)
Link: http://www.ncbi.nlm.nih.gov/gene/83439
